ZNF324 (Homo sapiens): relations recorded in curated interaction databases

ZNF324 interacts with BRPF3 (BioGRID) [PMID 31753913]; CACNG5 (IntAct/BioGRID) [PMID 28514442, 33961781]; CBX3 (BioGRID) [PMID 33961781]; CBX5 (IntAct/BioGRID) [PMID 20562864]; CCND1 (BioGRID) [PMID 21654808]; CUL3 (BioGRID) [PMID 35563538]; EFEMP1 (IntAct/BioGRID) [PMID 28514442, 33961781]; FBL (IntAct/BioGRID) [PMID 26186194, 28514442, 33961781]; FBLN2 (BioGRID) [PMID 33961781]; FBLN5 (BioGRID) [PMID 33961781]; FSD2 (BioGRID) [PMID 33961781]; HNF4A (BIND) [PMID 14988562]; L3MBTL1 (IntAct/BioGRID) [PMID 28514442]; LDLRAD1 (BioGRID) [PMID 33961781]; LRP3 (BioGRID) [PMID 33961781]; LTBP2 (BioGRID) [PMID 33961781]; LURAP1 (BioGRID) [PMID 33961781]; LZTS2 (IntAct/BioGRID) [PMID 28514442]; NOTCH2 (BioGRID) [PMID 33961781]; NXF1 (BioGRID) [PMID 22658674]; NXF2 (IntAct/BioGRID) [PMID 28514442, 33961781]; NXF2B (IntAct/BioGRID) [PMID 28514442, 33961781]; OC90 (BioGRID) [PMID 33961781]; PRG3 (IntAct/BioGRID) [PMID 28514442, 33961781]; PSME3 (IntAct/BioGRID) [PMID 26186194, 28514442, 33961781].
ZNF324 interacts with RBM4B (IntAct/BioGRID) [PMID 26186194, 28514442]; RFPL4B (IntAct/BioGRID) [PMID 26186194, 28514442]; RPF1 (IntAct/BioGRID) [PMID 28514442, 33961781]; RPL4 (BioGRID) [PMID 33961781]; RPS2 (BioGRID) [PMID 26186194]; SKAP1 (IntAct/BioGRID) [PMID 26186194, 28514442]; SMARCAD1 (BioGRID) [PMID 21549307]; TRIM10 (IntAct/BioGRID) [PMID 26186194, 28514442]; TRIM28 (BioGRID) [PMID 31753913, 33961781, 35271311]; TRIM52 (BioGRID) [PMID 33961781]; VIRMA (BioGRID) [PMID 29507755]; VWCE (IntAct/BioGRID) [PMID 28514442, 33961781]; YTHDC1 (BioGRID) [PMID 34048709]; ZNF169 (IntAct/BioGRID) [PMID 28514442, 33961781]; ZNF324B (IntAct/BioGRID) [PMID 28514442, 33961781]; ZNF460 (BioGRID) [PMID 33961781]; ZNF467 (BioGRID) [PMID 33961781]; ZNF543 (BioGRID) [PMID 33961781]; ZNF707 (IntAct/BioGRID) [PMID 26186194, 28514442, 33961781]; ZNF764 (BioGRID) [PMID 33961781]; ZNF785 (IntAct/BioGRID) [PMID 28514442, 33961781].